mitochondrial protein catabolic process
Xenopus tropicalis, Gene Ontology annotations

The chemical reactions and pathways resulting in the breakdown of a mitochondrial protein. This process is necessary to maintain the healthy state of mitochondria and is thought to occur via the induction of an intramitochondrial lysosome-like organelle that acts to eliminate the damaged oxidised mitochondrial proteins without destroying the mitochondrial structure.

Identifier: GO:0035694
Synonyms: catabolism of mitochondrial protein; degradation of damaged mitochondrial protein
Parent terms: is a protein catabolic process; part of mitochondrion organization
Aspect: biological process
Evidence codes: IBA biological aspect of ancestor; IEA electronic annotation

Genes annotated directly (2):
- spata18b (spermatogenesis associated 18b): acts upstream of or within, IEA | involved in, IBA
- spata18a (spermatogenesis associated 18a): acts upstream of or within, IEA | involved in, IBA
